Organism: Arabidopsis thaliana
Source: AGRIS AtRegNet (part 2 of 5)

DAP-seq targets, PMID 27203113, continued:
AT5G07710, AT3G25233, OFP18, AT5G44720, AT5G06800, AT3G48420, AT3G07270, FIS2, AT3G11920, AT3G61980, AT1G55535, PYL6, AT2G15360, SHM2, AT5G39480, AT1G43897, TMK1, EDA40, AT2G18010, AT2G26450, AT2G41312, AT1G13340, AT1G11210, AT4G16610, AT5G28067,
AT3G23870, AT1G80580, AT1G05330, AT3G30718, AT3G42380, AT1G56530, LSF2, AT3G27090, AT5G14210, AT4G36180, AT4G05588, AT2G30550, AT5G10890, AT5G15690, AT2G12630, AT2G39960, AT1G36290, AT4G08555, AT5G42450, AT1G73875, SLAH3, AT1G51200, NAM, AT3G30300, MYB96,
BRM, AT3G50810, PIPK10, UBC36, AT4G15720, SPO11-2, AGL91, AT4G02660, NCS1, AT4G34310, AT3G27950, AT4G13030, AT1G23530, AT2G23860, AT1G78200, YLMG1-1, AT4G00580, AT2G23040, PERK14, AT1G69760, AT3G49370, AT1G16840, ERG28, AT4G13490, UMAMIT13,
NAC090, AT3G02070, AT5G12900, CEL3, ROPGEF7, AT5G52770, AT4G15970, AT3G57680, HTB2, NAC077, ETFBETA, AT3G32925, FD3, AT3G30110, AT1G11880, ATMAP4K ALPHA1, AT5G46990, AT2G20595, AT2G10836, AAPT1, AT3G43205, BBX15, AT2G40520, AT5G37175, AT1G77330,
AT1G53250, AT1G63080, CBL, AT1G80865, ABCB22, AT1G36660, AT3G58580, GC4, AT4G30970, AT1G65485, AT5G47830, IPT1, AT3G61900, AT3G07820, AT1G35510, ABI3, AT4G36230, DER2.1, AGL17, AUG7, AT3G14120, AT3G01310, AT1G32700, RABA5a, AT1G23170,
AT1G10417, NST1, AT2G04625, AT2G28060, AT2G35050, AT5G51280, AT3G11130, AT5G41350, AT2G24950, AT1G69252, AT1G42320, AT5G09960, YAB3, AT2G28200, DIN10, AT3G14205, DEG3, AT3G48450, LEP, AT3G01790, LCR49, LFR, AT5G07040, AT2G13623, BCCP2,
AT5G65600, AT1G72060, AT3G55566, bZIP4, AT5G18640, AT3G63460, AT1G21560, AT3G20010, AT5G45990, AT1G71900, AT5G15030, UGT73B3, AT3G52530, AT5G38030, AT2G01510, AT5G57860, NAC083, AT5G41920, AT4G20730, TCP8, AT3G01490, AT5G62900, AT5G07620, AT1G10220, AT3G32914,
AT2G16019, VIP5, AT1G34750, AT5G12110, AT1G15090, AT1G51085, AT2G29780, ABCA6, PAC1, AT3G03770, AT5G43401, NdhT, AT4G29420, AT5G20770, AT2G06922, AT5G12850, SPP, AT4G03565, MAB1, ESP, LECRKA4.1, CCP1, EMB2421, AT3G04270, AT1G08040,
AT3G45820, KAN, GER1, KASI, AT3G47400, AT4G03340, AT3G31320, AT2G41890, AT5G35111, AT3G44805, PROPEP2, AT2G16980, AT2G27090, AT2G27980, AT2G07280, AT2G41705, AT1G34044, AT5G13940, CYP82F1, AT3G30580, AT2G25460, IBR1, AT3G63450, HEMD, AT5G52650,
AT2G24615, AT4G24590, AT1G61400, AT5G28810, AT1G14590, TBL7, AT3G50808, AT4G26940, RANGAP1, AT5G45960, AT2G45820, AT5G34870, BT2, AT3G33494, AT2G40630, FLOT1, AT4G07803, AT3G06125, ATP5, AT4G17486, AT4G36988, AT1G74570, AT3G59330, PAE1, AT3G59150,
AT3G20640, AT3G08640, AT1G48510, AT3G50710, WRKY22, MLO11, AT1G31175, AT4G34150, RABG1, WRI1, TI1, AT2G46550, BHLH92, AT5G56400, PLT1, PUB29, AHP4, AT3G12910, AT1G42440, AT4G25030, AT5G49370, PP2-B15, AT1G10000, GDPD4, AT2G21045,
AT5G61412, UMAMIT14, AT3G12420, EDA2, AT4G06676, AT5G26830, GSTF5, MEE55, AT1G77700, AT1G37275, EARLI1, AT5G05020, AT5G06480, AT4G22820, AT5G11290, AT1G24310, AT3G08840, AT3G61930, AT2G41835, AT5G42670, AP2, AT1G10095, AT4G26660, AT5G35332, ERD1,
AT5G45640, AT2G40085, ERO2, AT1G60545, AT3G25460, AT4G06686, SYN2, TRM15, AT4G13070, AT4G06660, LCR12, AT5G53800, AT4G32295, AT2G03360, FAP3, AT3G11402, MYB68, AT1G35960, AT2G31902, TIM44-2, AT3G45110, AT5G05360, AT1G55260, AT2G06880, AT1G80831,
KEA3, AT3G25577, AT3G27510, AT5G41540, TPC1, AT1G35900, AT2G40530, GAD2, AT5G40190, AT3G21950, STP2, AT1G43280, CAC2, AT5G22480, AT2G16460, AT5G20860, PDIL1-2, TIM10, AT3G23760, AT1G54310, bZIP75, AT5G13430, EMB3131, CIPK23, AT4G30410,
AT1G13200, GSTL2, AT1G01980, BZO2H1, ACR10, AT1G64405, CSLD3, AT4G02830, DOF2.4, VPS26A, AT5G22210, AT3G29187, AT1G36622, NIP3;1, AT1G31110, AT3G43147, AT2G04395, AT4G06742, MIR162a, AT4G21605, AT4G32915, AT2G03915, RRP41, DA1, AT4G07933,
CASP1, AT1G44286, AT1G08210, PHT1;2, AT4G39838, AT1G26520, AT3G49810, AT1G56210, AT4G39020, AT1G03700, AT2G27770, AT5G25615, AT1G67270, AT2G25390, ORP1D, AT2G11235, TRFL7, MIR852, AT2G23171, AT1G51980, AT5G15750, AT3G26590, AT3G44440, AT1G43150, AT4G18650,
SULTR1;1, AT5G21070, AT3G28960, NDB1, CPN60B, DAR3, AT3G02500, YAB2, LBD41, RIC10, AT5G35926, AT4G14470, AT5G16650, AT2G20380, AT1G65810, HVA22C, ARI3, AT2G15830, AT1G45150, AT3G56200, AT4G01180, AT4G07521, AT3G50490, CRY1, AT1G28030,
TPS4, AT2G15420, AT1G48090, SWEET3, CSN5B, AT3G11405, AT4G18310, AT5G14540, CLC2, AT3G21000, TLP1, AT5G32619, AGL50, AT1G04985, AT4G34780, AHP1, AT5G41500, AT5G09940, AT2G03200, ENODL21, ORC4, AT1G63810, AT3G47190, AT5G66580, AT1G74440,
AT3G30820, AT1G41870, AT3G48760, AT3G14780, AT1G11572, ALMT12, Tudor2, AT3G25572, PIF3, AT5G65650, PEX11D, BGLU18, AT5G38035, AT5G38540, NAC058, AT2G24700, AT4G37380, AT1G06960, AT2G05490, AHL22, AT5G52820, AT2G29995, AT3G29185, SPX4, AT3G32230,
AT1G76170, AT1G57620, AT4G24550, AT3G29797, AT4G08970, CEF, AT2G42930, AT1G05540, AT2G04066, AT1G06100, AT5G25800, AT5G43560, BAP1, AT3G16080, AT2G01460, AT1G36675, AT3G09500, AT3G06570, AT2G02970, AT5G17130, ARC6, AT4G39050, AT1G69526, RPA2, AT2G07270,
AT2G11740, AGP7, AT4G31805, PLC8, ATMAP65-6, CYP96A15, AT4G13285, SHP2, AT2G21010, POL, AT5G48900, HAT22, AT1G61542, HSFB4, AT4G13600, AT4G09830, XTH5, AT5G64342, ACS5, UGLYAH, AT2G06555, AT5G03905, LCR2, AT3G32029, AT3G10610,
GCR1, ABCG1, CYP88A3, AT1G12380, AT2G07240, CYP76C1, AT1G63170, AT3G53840, PP2-A13, AT3G16940, AT1G60670, ACR5, VEL2, AT3G03940, AT2G23210, AT4G36510, GGH1, AT3G42220, AT4G10080, AT5G31758, AT5G45472, AT2G44230, AT5G35732, AT1G44790, AT2G12407,
AT1G53801, AT5G41560, AT1G19110, AT5G19700, AT4G35170, AT3G62620, AT5G35460, AT1G50140, AT3G15800, PGPS2, MIA40, RSH3, AT4G08110, MAG2, AT1G33470, PP2-A3, AT5G15995, AT5G54630, AT5G29613, CMPG2, TRN1, AT3G03828, NF-YB1, AT5G35690, AT3G50337,
AT5G18005, AT4G31740, AT5G46877, GSL03, AT1G60400, AT5G50030, MEE45, AT5G43755, MOS14, AT3G02290, AT2G24560, AT5G01760, AT5G55150, ERD4, HVT1, AT1G19835, SE, AT5G60700, AT1G66852, AT3G03360, AT5G01700, HSI2, UBC18, AT5G02240, AT1G73810,
AT2G02700, LCR62, AT5G02830, AT2G45460, AT4G04273, AT3G44450, AT1G64625, ALY3, AT1G67430, IMPL2, AT1G18700, AT5G35880, AT1G66010, SKP2A, AT5G31087, AT4G24480, AT2G43260, AT5G42591, ALDH2B7, AT5G35356, ABCG24, PAB5, AT5G17700, RTFL19, XTH31,
AT5G60000, AT5G26630, AT1G71680, AT5G22720, AT3G25260, AT1G50830, AT2G16592, AT5G37460, AT5G06370, AT4G16920, VPS9B, PR-1-LIKE, AT5G36240, AMT1;3, FIO1, MORF4, AT1G38416, ARF18, AT1G80380, EDS5, AT2G38510, GSTF2, PTAC18, CSD2, AT3G13560,
AT5G41380, BBX9, AT5G17080, MORF6, HO4, RAP2.6, GRP23, AT5G46710, AT1G72180, AT3G20365, AT5G43200, AT1G75580, AT1G27240, AT3G08490, AT1G55360, SLY2, RR24, AT1G50980, PP2-B8, YUC6, CRF6, AT4G22980, AT5G60800, AT4G35295, AT1G26370,
AT5G55893, AT3G43220, ATL3, LCR57, AT5G25420, AT4G29030, CYP716A1, AT5G55830, AT3G43444, KEA1, MYBR1, AT1G02660, AT5G28056, PUR4, KMS1, ARI4, WRKY59, AT3G27330, AT5G34849, BGAL7, AT4G23000, AT2G18420, AT3G30712, AT5G66310, AT1G73560,
PIN6, AT2G22080, NRPB7, AT5G52890, AT5G38390, SIS, AT5G39990, AT1G17270, CYP702A6, NPH4, AT5G50115, SOB5, AT1G21140, AT2G09990, AT5G28515, AT3G22710, AT2G27260, AT1G75770, GTE7, SRF7, BRL1, AT3G33585, AT1G03830, AT1G48360, IDH1,
AT5G06700, PLDP1, AT3G27700, AT5G28667, PMEPCRF, VIP4, AT4G13790, CYP96A13, RAB7A, AT1G49220, AT3G45220, XIB, AT2G25052, AT2G33010, AT4G08690, HA11, AT3G15300, MNS2, AT5G45360, NCLPP7, AT3G31314, AT3G59730, CLC-A, SDE3, AT1G24256,
AT3G58030, AT5G64010, AT3G29639, AT2G09880, AT3G31909, AT2G07210, AT4G03305, PFA-DSP1, AT5G27490, AT1G35450, YUC8, HAI2, AGL104, KCS20, AT3G22410, AT2G39500, AT3G49115, AT5G43790, AT5G03020, AT4G08053, AT3G44160, AT4G12510, WEB1, GSK1, AT1G35610,
AT1G66460, AT2G29679, AT2G03100, AT3G22970, MYB72, ROC5, AT4G37250, AT2G16810, VAMP723, AT1G20880, AT5G56670, AT1G04360, CNBT1, AT5G45220, AT3G19530, AT2G38905, GDH2, ATOBGM, CEN2, AT2G48030, AT5G59100, PLL4, AT1G62690, AT3G44330, AT3G52660,
NLP7, AT5G50361, AT3G29255, AT3G51632, AT4G23080, AT1G52730, AT3G60647, VAM3, LCR82, AT1G33250, ML4, AT1G43040, AT2G21980, RGE1, CYP51G1, EOL2, AT3G09405, AT3G50150, AT1G57630, CYP705A24, AT5G60680, AT4G31830, AT2G21655, UMAMIT35, AT5G29058,
AT4G24730, AT5G24580, AT3G16510, AT5G17740, AT5G03370, AT5G08480, AT5G48175, CER3, DIN11, AT1G10750, AT2G29070, MUG8, GalAK, AT4G31320, EML3, ATGA2OX3, BRCA1, AT3G24615, AT5G42635, AT1G10300, AT2G03130, AT1G32670, AT3G10680, WRKY18, SAD2,
AT1G51970, AT2G12640, LRX2, PP5.2, AT5G35413, AT2G03980, GGPS2, AT3G63540, SEC3B, LPAT4, AT1G19990, AT4G03380, AT2G05110, CNGC4, LUL3, AT1G69818, AT1G53800, TPPJ, DAA1, AT5G13140, AT4G34170, AT1G35617, AT3G31360, PIP3, ALDH3H1,
SEOR1, RFR1, KNAT5, OPS, AT2G20600, AT1G75160, AT2G10730, PUM15, YSL4, PHYB, AT2G22520, AT4G14622, PUB8, AT2G32160, AT3G53070, AT4G15755, MEE13, AT3G43425, AT2G30660, AT2G02490, SR1, AT2G23672, AT2G42760, AT2G21380, AT1G06990,
AT5G03995, AT4G11990, AT3G46710, AT3G59570, AT5G32471, SCPL51, AT3G29156, WRKY34, GLYI4, AT2G04740, AT2G41160, LEA18, ZIP6, AT5G34665, RLP38, MTPA1, AT1G42490, SADHU5-1, CYP71B26, AT1G48860, AT3G11760, AT4G08540, CYP76C2, AT1G01910, ALPHA-SNAP2,
BG5, AT2G28460, AT1G06370, TRE1, LBD40, AT5G51000, AT5G16250, CSTF77, AT4G06579, AT2G18690, CYP71B14, TAG1, AT4G04760, AT1G22910, AT4G06608, YSL1, scpl48, AT1G66910, AT4G25225, AT1G18265, CIPK18, AT2G02830, AT5G63941, AT3G42052, AT5G67140,
AT3G09100, AT1G35340, AT4G03640, RTFL21, TMT1, AT3G09870, AT1G77270, IGMT4, AGL33, AT2G07042, ATOZI1, AT1G63220, NIT4, AT5G10130, AT1G76880, AT2G39390, AT5G43640, AT2G32730, AT3G48185, COI1, LTPG1, AT5G42000, AT1G45120, AGO1, AT1G63420,
AT2G05370, AT2G06973, RK3, AT4G25410, AT1G24620, ATK5, AT4G03290, AMP1, AT5G07490, AT1G42310, CYP735A2, CMT3, AT2G20724, ACO2, AT4G08670, AT3G61370, NF-YC11, TMO6, AT2G34060, AT4G14780, AT4G25690, XTH28, AT3G22100, GulLO6, WLIM2a,
RGTB2, PRXR1, PTAC9, AT5G24690, AT3G30843, AT2G33160, SCL5, AT5G26800, TRB3, AT5G31412, AOP1, AT1G51090, AT3G13910, AT4G08860, AT3G29515, AT2G25920, AT5G61450, MT3, NRP1, SKU5, LHCA4, emb2738, Hsp70-15, AT1G77770, AT2G05740,
AT5G01200, ACS4, BRG2, DEAR3, AT4G29580, AT3G18235, ABI4, AT3G55677, ACHT5, AT1G32860, AT1G44740, AT1G33870, UMAMIT34, AT2G16380, AT4G00250, AT5G18090, PKS1, AT3G24240, AT5G47380, AT3G22968, CYCT1;2, ERD6, RALFL12, AT1G11920, AT1G13840,
AT2G13500, AT5G03250, AT2G47500, AT3G20850, DUF9, HTA11, ATPMEPCRB, KIPK, AT1G07580, AT4G13470, AT1G32928, AT2G20250, TPR9, AT1G53640, UTr7, NUDT3, AT4G12230, AT1G80430, AT5G37351, TBL38, AT3G59660, CKX2, AT1G49200, MIR171b, AT3G42181,
EMB1674, AT1G05320, AT1G53400, AT5G25580, AT1G08340, AT1G55680, HUA1, PLP9, AT5G47980, AT3G28193, AT5G56350, AT1G13310, RBL5, AT5G16300, AT5G09755, PAP17, LBD32, ATS2, LBD11, IDL5, AT2G22610, UNE4, AT1G24575, DELTA-OAT, AT5G33350,
AT3G51670, AT3G29431, AT2G07486, ARCK1, AT4G06557, AT2G02640, SGR5, AT2G29150, AT2G19803, ABCB20, HHP4, OSM34, AT2G37670, KRP6, TWD1, AT5G03180, TBL22, AT3G43826, TBL16, AT1G22170, CBSX5, RBOH F, AT3G05932, THO5, HTA13,
AT4G09040, PCL1, SOL1, AT5G15080, AT3G59200, AT1G48650, AT5G06020, AT1G62050, AT1G18530, HUB2, AT5G46890, AT4G10990, AT5G34960, AL3, AT2G31410, KTF1, AT3G57890, DML3, CAD9, CPK21, VLN2, AT5G36200, AT5G18260, AT3G10130, AT2G17305,
AT5G50090, SP1L5, WIH3, AT1G58420, AT1G45010, AT5G34950, AT1G66210, AT1G22690, AT3G53580, PMI1, PLR1, RecQl3, TRM28, AT1G20740, AT5G54531, AT5G45510, NRPB9A, AT4G18422, AT2G17490, AT3G05545, AT5G17960, AT5G66490, AT2G41178, AT2G22230, MYB102,
scpl6, NSH3, PEX14, ASG2, AT2G27430, LAF3, WAKL1, AT3G54040, AT2G34835, AT3G12850, AT3G23530, AT5G28662, BLH1, AT1G43835, AT3G32425, AT1G32710, AT2G46662, AT4G33830, AT5G12050, AT1G06090, AT1G51890, AT1G56460, AT3G60328, AT1G07128, AT2G05820,
AT5G43400, AT3G27860, AGP23, BGLU41, WRKY28, UBC20, IPK2BETA, PHYC, ACP3, MIR396b, AT1G42150, AT3G49307, NOV, PUP15, AT1G50970, AT2G25790, AT1G66855, AT5G44690, PAO5, AT3G04500, EXLA1, AT3G03590, AT5G25410, AT3G46490, GYRB3,
AT5G67010, AT3G43550, AT4G29000, AT3G26115, AT3G30742, ETT, ELF8, AT5G61200, ACC2, AT2G35080, PP2-A14, AT1G74460, GRP-3, AT2G31850, AT5G27925, CLE40, AT2G24600, AT3G10530, ABCG21, AT1G45140, BIM2, GATA4, PUB13, AT5G26146, AT1G28400,
NAC13, AT5G54520, PK1B, AGP10, ENDO4, AT1G75620, AT3G03280, AT3G02960, AT2G06845, AT3G18535, PTB3, ENT7, CIB5, AT1G27670, BT1, AT3G14480, AT4G11355, ETP1, AT5G56960, AT2G30300, AT4G28900, RGF4, PUT5, AT3G24640, AT2G12025,
CYP86C3, AT5G28240, AT4G15000, KLCR2, RHS19, AT1G37057, SULTR3;4, AT1G27070, GH9C2, AT1G23660, PPCK2, AT3G30705, CSLB06, UMAMIT16-psi, AT4G38810, AT5G40540, AT2G14760, AT5G19710, AT4G20840, AT4G32860, AT2G12646, AT3G47240, AT5G56390, PGN, AT1G74790,
AT4G01760, ckl5, SWEET16, TPS3, CYCD4;1, AT4G15390, AT2G38260, AT5G40900, AT1G74330, ESE3, AT5G01445, AT5G28870, AT4G24977, AT3G07310, AT1G59780, AT1G62370, THO7, AT5G43740, AGL21, CAM3, CHIP, AT2G28720, TCP24, GSL10, AT1G51720,
COBL8, AT1G75990, AT3G06895, AT3G22072, AT3G18120, AT3G12430, AT4G23840, TPD1, SDG35, AT2G27775, RLP11, PPa3, MYB114, AT1G59920, AT5G20600, AT1G72270, AT3G52561, AT5G56990, HA2, FUC95A, AGL92, AT3G14460, AT3G05425, AT4G23540, LSMT-L,
AT4G37170, AT4G24050, AT2G41233, AT2G11610, GAMT1, AT1G05894, AT3G10540, HSFB2A, AT4G33660, AT2G23540, AT5G01849, AT3G12050, CYP76C6, AT5G65250, AT1G45904, AT1G77520, AT2G22335, APC7, AT1G67780, AT2G23755, AT3G07930, AT1G47625, AT2G32500, PLDBETA2, AT4G29710,
AT3G53590, LCR46, BAP2, BUB3.1, BSK7, AT1G62530, AT1G62045, CYP78A10, IREG3, AT4G27610, QRT2, AT1G05835, DELTA-VPE, AT5G55660, AZG2, AT1G04684, AT1G12669, AT4G17718, AT1G54720, AT4G02220, AT5G44910, AT3G42542, AT2G23118, AT3G15909, AT4G02550,
AT5G17190, AT3G01890, E2F1, AT3G47630, AT3G50123, AT2G46630, NRT1.1, AT3G29792, AT5G38360, AT1G61667, AT2G07730, AT1G35990, AT1G43667, GDPD2, AT2G17036, PSAH-1, HMGB3, GTR2, AT4G06701, AT5G07810, bZIP42, GXMT1, AT1G51802, AT3G57280, AT5G24940,
AT3G04717, WRKY2, NOGC1, AT2G17540, SNAP33, AT2G16990, ATG8D, AT3G50010, AT1G70720, AT3G24680, AT2G20619, AMSH1, AT2G28010, EXL3, AT5G39850, RBL4, ABCB19, ATZW10, AT3G20620, TRM33, HEXO1, emb1441, AT2G21465, AT3G29767, ACS10,
CLE18, AT2G04720, AT3G05150, MYB36, AT2G17060, AT1G54200, AT3G45200, AT2G06166, PSF2, UMAMIT25, UGT76C2, LCR18, AT5G39640, MYB49, ENGase85A, AT4G11876, SGP2, AT5G42220, AT3G29152, AT5G32017, PYK10, AT4G17180, MTM1, IDD12, PAP7,
AT4G29654, CPK17, ATCS, AT3G30715, SCRL10, AT2G39650, CCR3, PID2, MIR858a, SERPIN1, IBS1, AT3G52670, AT2G41820, AT1G30240, AT3G61700, AT2G37580, AT3G54190, MCT1, AT5G55132, AT1G52840, AT4G07940, AT1G52565, AT2G36860, ILL6, CYP710A1,
GONST3, AT5G13980, AT2G04675, AT1G52670, AT4G13730, FUT11, TK1b, AT3G44790, AT3G10116, APO3, AT1G67130, MLP329, AT3G42255, TBL42, AT2G23870, AT3G53440, ENODL18, SIGE, COR413IM1, AT4G33860, AT4G02900, AT4G13500, KNAT4, NAC050, AT2G38255,
AT2G35760, CSLB03, AT4G02480, AT1G61320, AT1G10820, AT3G60520, AT1G54095, UTR1, PXY, AT1G49790, CLA1, ZFP3, AT2G19700, AT4G02940, AT2G27670, AT3G58180, AT2G44820, AT1G58130, AT3G03440, ROP2, AT3G46904, AT5G35918, AT3G12835, AT4G23930, AT5G66560,
AT1G79470, AT5G22610, AT4G25620, PPR40, AT4G00940, AT1G44770, AT5G22875, AT1G79950, AT5G66390, AT1G66173, AT5G33285, AT2G24340, MYB19, AT1G73325, PUT2, AT5G51780, RABA1i, AT1G12490, AT1G09290, AT5G20700, AT2G03740, AT1G44030, AT1G07135, THO2, SNL2,
MYB6, HMGS, AT5G19640, AT5G62260, WRKY20, AT5G36980, AT2G06760, DBP1, MYB16, AT5G18661, AT3G33181, AT1G48080, CSLB01, AT3G53990, AT5G45310, AT4G17000, Cand8, AT5G50760, AT2G30700, AT3G54270, AT3G17350, AT5G03420, AT5G67540, AT3G51636, AT1G66060,
AT5G38200, AT5G65470, MYB17, ESE2, AT4G13550, AT5G60330, AT4G39675, GATA16, AT1G75230, AT2G13170, AT3G50520, AT4G29020, AT1G22930, AT2G04135, AT2G12557, AT1G50130, AT2G16730, AT3G43660, AT5G14700, SKS2, AT1G78150, AT3G44274, AT5G02570, GUS3, AT2G33220,
AT2G07160, IQD28, GOA, AT2G18162, BRIZ2, CAT3, RLT2, AT2G37810, AT3G15680, AT1G22570, AT4G10480, GATA20, AT3G15536, AT2G27870, AT1G58235, AT5G47940, AT1G61575, AT5G52530, AT2G20616, AT4G17098, ATPUP20, AT5G43535, AT5G56520, AT1G29100, AT5G39790,
AT5G34560, RAB6A, AT1G23680, AT3G54570, STH, ZIP8, MSRB1, CYP71B35, AT1G64870, AT2G31580, AT1G60060, AT3G56600, HINT3, AT1G27000, AT4G36750, AT5G26620, HAM4, DOX1, EMB2771, AT3G31312, RAP, AT2G39260, AT2G23673, AT4G14358, UGT72E1,
AT2G10555, AT3G22057, Pnsl5, AT5G45428, BR6OX2, AT2G06950, SGF29b, AT2G28310, CSTF64, AT5G65220, AT2G29240, AT2G19920, AT2G36220, OMT1, AT1G28447, PAKRP1, AT1G42480, AT4G10830, TIM50, TRFL4, XDH1, AT1G34640, AT3G12180, ABCA9, IQD19,
AT3G24612, NAC075, AT5G27845, AT4G20820, AT1G70500, AT1G13635, AT2G18490, AT2G30480, AT5G26262, AT1G31660, AT5G17580, AT5G37560, AT5G42930, AT1G67328, AT1G76660, AT1G24570, B120, AT5G52145, AT4G19950, MAF3, AT3G05675, AT4G10507, AT1G07940, SYN3, AT1G27921,
UBC30, AT4G04601, AT4G21920, BAT1, AT1G05250, AT3G56580, GUT15, AT1G33940, AT5G29560, AT2G32320, AT1G49290, ADPG1, PP2-A8, AT1G58007, AT2G28580, AT2G41960, AT1G04680, AT3G30685, AT5G52740, AT3G50160, AT5G61140, DREB1A, AT1G29160, AT5G45605, AT5G51420,
AT3G47980, AT1G33090, LCR, AT1G50954, TIM9, AT2G13350, AT2G42480, RK2, AT4G00755, NPR1, AT1G21000, AT4G14145, AT2G29040, AT5G45740, PCR2, AT4G21420, LCR22, AT4G08910, AT1G25422, AT4G17260, AT2G33707, AT5G62770, ARI11, AT5G36937, AT1G64590,
NUC-L1, AT5G47310, MAN2, AT5G06270, AT1G49520, AT5G42610, scpl46, LCR5, GAE6, MC5, AT4G14350, MGT9, mMDH1, AT1G77620, PYL1, FAS4, MEE22, AT4G19925, AT5G41740, MUG1, AT1G58410, AT3G07690, AT3G19850, GGH3, AT5G44540,
AT5G04160, AT1G71970, RR19, AT2G29920, AT3G20720, AT1G55207, AT2G47550, AT1G08230, AT5G04970, LTL1, ATA27, WRKY23, AT1G52720, AT1G36035, AT3G42545, AT4G27657, AT5G29890, AT4G39040, AT3G07640, AT1G65050, ARI12, AT5G37790, AT5G11990, AT2G14190, HAG1,
AT1G34320, GUN1, AT2G27389, AT3G23200, IQD22, AT2G31725, PPD1, AT1G30910, AT2G34360, CYCB1;5, AT5G28750, MC8, AT1G10110, AT1G60200, AT2G40050, SMC6A, AT1G68490, AT4G33380, AILP1, AT3G43880, AT3G28570, AT1G03050, AT2G06060, AT1G66235, AT5G38550,
RLP30, smB, DPA, MLO14, AT1G11960, AT5G14500, HDA15, CRF10, AT5G29720, SMU1, CYP714A1, AT3G19660, LYM2, ECI1, ELIP2, AT4G09150, SETH3, AT2G33170, AT1G34690, MYB12, AT1G15940, NAC045, AT3G14855, WRKY35, DiT2.2,
AT5G09710, AT1G48745, SUVH1, AT5G44350, DOF4.3, AT5G05180, WOL, ERL2, AT4G08645, AT5G62620, CDT1, AT4G16765, AT3G49460, IDD14, AT3G42160, AIF1, AT5G14720, AT1G55590, AT4G39925, AT1G79740, NAGS1, BLH4, AT3G57160, WRKY25, AtPOT1b,
ProT3, TPR13, AT1G01920, AT2G39580, AT1G63206, TPR1, AT2G16905, AT1G05650, AT5G09820, AT5G14940, SGB1, CAS1, AT5G51470, PXN, GRF5, DCL1, CEV1, AT3G42820, AT5G33300, AT5G25475, AT1G68920, AT4G14730, AT2G05600, AT3G51360, AT2G40440,
AT1G65985, AT2G23200, AT2G03550, AT2G14840, PME1, AT2G03640, AT4G01040, BIP1, ATML1, AGP13, NIP4;2, AT5G29026, CYP702A8, AT5G61190, GID1B, ABCG3, EXT12, AT4G37432, AT1G14640, AT4G04340, AT5G52272, OEP16-3, AT3G01660, AT1G23620, AT5G31536,
DWA2, AT1G47770, AT2G20060, AT1G70380, AT5G38840, AT3G62499, AT2G28085, AT4G23510, PAPP2C, AT2G18210, PHOT2, LCR27, AT3G06840, AT4G23110, VDAC1, AT3G26490, AT4G14743, AT3G51660, AT5G45276, VLN4, AT5G57950, AT2G04190, AT1G09550, CAO, AT5G22780,
DTX35, RIP1, AT1G19600, AT2G43745, ELF5A-3, AT5G50990, AT3G20820, AT1G43720, LBD2, AT5G13240, AT3G13840, AT5G07322, AT1G18960, ALDH2C4, AT1G01260, AT5G38320, LUP5, CSA1, BEH1, UPL6, AT1G30920, AT5G41300, AT4G12140, AT3G14540, ABCA5,
PAP8, AT4G30820, FLA13, AT2G16750, AT3G01516, CNGC3, AT3G30250, AT4G10780, AT2G25735, AT4G09640, AT4G05260, LHCB4.3, AT2G06120, DPA4, AT1G63640, RBR1, AT1G60150, AT5G53880, AT3G10460, ABCB14, ERF7, AT1G67035, Kin3, ATGSTF13, AT4G24530,
AT2G23440, AT1G31150, PCN, AT1G02990, THI1, AT4G02530, AT2G27315, AT3G17270, DGK7, AT1G48220, ELIP1, AT1G29041, AT1G23330, AT3G13175, AT1G61650, RAD50, AT3G47610, AT4G37570, PPCK1, UBP26, AT1G80750, AT5G15980, AT1G52680, AT1G76940, EDR2,
AT1G52155, AT1G20760, AT5G44360, AT1G49390, QWRF2, AT3G45530, PERK4, VPS2.1, AT1G06149, AT2G26030, AT5G19015, PLA2A, AT2G30990, AT5G02330, PAP1, AT2G30960, TTL3, UBP12, AT4G08275, MSI3, LCR73, GH9C3, AT4G21110, CYS2, SEX1,
IDD4, AT5G40060, AT1G13130, FEI2, AT1G14340, SIP2, AT4G25845, AT2G42470, AT2G11005, AT1G35890, CBL8, TLP11, AT1G69210, GGP1, AT5G28800, AT4G23880, RTFL12, BHLH100, sks10, AT3G58540, PIRL3, SHB1, XTH12, AT4G01290, AT5G30060,
AT1G75710, AT2G13280, SAR2, RTFL16, AT5G65660, MUB4, ILA, HR3, AT1G27250, LSU3, EMB3113, AT5G54400, CRF11, AT1G28090, AT4G03770, AT4G08030, AT4G16800, ATHXK4, AT2G21188, NUDT8, AT3G22800, AT2G40230, AT5G03837, AT2G09388, AT5G18180,
AT4G11940, SRF2, CLE14, AT5G25530, AT1G17147, AT5G16210, AT5G56790, PCAP1, BOP2, PUB17, AT3G57062, SAE2, AT3G61560, AT1G11112, AT3G32150, AT1G17330, FMO GS-OX1, AT3G11310, AT1G73850, HMT-1, AT5G43020, AT1G77090, NRAMP3, AT5G37478, AT3G62988,
AT3G17225, AT5G07410, AT1G24062, MAN1, LCR69, AT5G51560, TRM27, ADF6, AT2G16530, AT3G44171, AT1G71690, RCA, PERK10, AT3G51370, NF-YB11, PTR1, FZF, AT1G54840, ATCES1, AT5G19440, MIR774a, NUDT11, ABCG39, AT4G19800, AT2G28140,
AT5G42330, FRU, AT5G64735, NOF1, AT3G50780, AT2G45290, MAF1, NHL25, D6PK, AT1G50100, RPN13, AT2G15870, AT4G09480, AT3G54780, AT1G52343, TPS7, AT1G10717, AT5G61170, AT2G31100, AT1G49580, AT2G41330, AT4G04392, AT1G73660, SARD1, AT1G63590,
SUVH9, AT1G60570, AT2G44830, MYB21, AT1G13730, AT2G20070, AT3G25855, AT5G28470, SADHU8-1, EXPA19, AT5G36160, AT5G33175, AT5G35802, HCF101, AT5G37910, AT3G15160, LON1, AT4G24644, RTNLB13, AT2G31810, LCR67, AT5G53960, ACT8, MIR169d, HMT2,
AT4G24760, AT2G17410, AT1G45248, AT5G13590, UGT72E3, AT3G20270, AT4G00305, AT5G35339, AT5G19095, SEC5A, ECT8, AT3G44700, AT5G26350, AT2G05960, AT4G14460, AT2G07100, MYB105, AT4G14165, AT5G23665, AT1G24350, AT5G05800, AT2G14247, LCR19, AT5G23170, AFB5,
EMB2423, AT4G04953, AT1G36270, AT3G03305, AT2G05580, AT3G21400, AT5G35331, AT5G39473, AT5G40800, AT5G52180, HB-2, AT5G16030, AT5G48110, PLDGAMMA1, SPT1, DGK3, AT2G01690, AT1G50325, D-CDES, DMP1, AT2G31080, AT4G08020, AT1G58400, STM, AT3G28310,
AT5G48700, AT2G13000, NAC016, AT5G46230, AT1G48530, AT1G64290, AT2G05770, GLK2, AT5G23575, AT1G80690, AT4G26230, AT3G07568, AT1G24420, AT5G56830, AT3G29570, AT3G02750, AT5G08390, AT2G18970, AT5G33428, AT1G10120, PYL11, AT4G26170, AT3G22340, AT4G39700, TUB8,
AT5G54530, AAP1, AT2G11150, AT4G23103, AT5G36296, AT2G10020, ELF5A-1, AT3G62097, GR-RBP1, AT3G17830, SUVH6, AT5G33240, ESK1, CAT1, GXM3, AT3G23160, AT1G62660, TPPE, AT1G42600, AT4G16460, MIS12, PPC1, UMAMIT7, AT4G20830, UGT74F2,
AT5G24190, GulLO3, RR21, WSIP2, TCH2, TMAC2, EMB2765, AT5G63700, AT1G24095, ROXY1, AT5G63640, AT2G11462, AT1G30630, AT3G52900, AT1G18780, SCA3, AT4G10845, AT5G13090, WHY3, AT5G55896, AT5G16800, AT2G22890, AT3G17850, POM1, AtRZ-1b,
AT4G12740, TPPH, AT5G08570, WAT1, AAO3, AT1G76240, AT2G14640, AT3G43740, IDL2, AT2G12410, AT3G48860, AT5G61390, STS, CLC-C, AVP1, POK2, AT3G29120, AT3G23955, AT2G34357, AT5G11130, GTE8, AT5G09800, CLE19, AT3G24460, RLM1,
AT3G07620, WOX4, AT4G08460, AT3G30849, AT1G12230, AT1G32190, RAD9, AT1G37933, AT3G59620, AT1G26720, AT3G28450, FUS6, AT2G30160, AT3G28580, DAR5, AT2G02550, AT3G20975, CHIL, RAD4, AT1G19010, GORK, AT5G25790, ILL5, AT1G62290, AT3G30743,
MYB81, COB, GRP2B, HIS1-3, AT2G04047, DME, AT4G05590, AT4G13840, AT2G32710, AT5G57345, RALFL34, MLH3, AT5G52750, MSR1, AT2G05786, AT5G43695, EMB2813, AT3G58060, MYB20, AT4G10150, CBP60G, AT3G31450, AT2G40250, PAS1, HXK2,
AT1G03220, PAL2, AT2G01610, AT5G12400, AT1G65920, LOX3, AT5G47060, AT1G51860, AT1G20380, AT1G50220, AT2G39870, AT3G47800, AT5G61710, AT1G67645, AT2G13463, AT1G64035, AT2G43150, AT4G34881, AT2G39805, ALD1, AT1G41850, AT3G17500, HB53, AT3G24490, BPM5,
AT3G62960, AT4G11642, PSK6, AT1G02540, ddf2, AT2G06770, AT5G11660, CPC, CYP71A27, SK11, NET4A, SOS2, PSB27, AT3G28840, TIP, EXPA1, LACS4, AT2G18600, HCS1, VPS15, RBP47C, AT5G35050, AT1G67623, AT4G39830, MT2B,
AT4G07812, AT5G63190, AT2G16586, AT4G01410, AT1G55750, EFS, P1R1, PPI2, AT3G30335, GLR2.3, AT5G02960, AT5G58412, CBL10, AT4G01925, IAA7, AT3G46540, DGK4, AT3G16580, LOX6, AT5G45850, AT1G44542, BSK11, AT3G46384, AT5G50180, AT1G12570,
AT5G59020, AT3G62140, FBL17, AT4G10910, B160, LPPepsilon2, UFD1, AT3G54130, AT2G28960, IRX3, PERK11, AT3G57170, AT5G65240, AT4G38780, GR-RBP3, AT4G08078, FLS2, AT1G45332, AT1G10657, AT4G35335, AT5G21030, AT2G28053, UMAMIT20, AT1G49350, ABCI8,
UMAMIT31, AT5G10060, AT1G79570, AT4G22390, AT4G19410, SDP6, CLE1, AT3G27490, BIM1, PFA-DSP4, AT5G05210, AT1G66710, AT5G66550, MYB101, LBD14, TET8, AT3G16840, AT3G57460, AT4G08230, AT4G08680, AT1G45243, AT4G21820, CYP79C2, AT4G18970, AT2G36295,
AT5G45200, IRT1, AT5G21105, AT1G53780, ARFB1A, AT4G20340, AT1G35461, BGLU28, AT5G35160, AT5G09300, AT3G11530, AT5G05140, AT3G24929, AT1G17680, AT4G13965, AT5G34867, GLR3.3, AT3G26730, FAR4, U2.3, MLO8, EMB1144, PIN3, AT5G10970, AT3G57450

Transcription factor: AT5G60130
